Organism: Rattus norvegicus
Source: Enrichr library MoTrPAC 2023
Set type: genes responding to endurance training in rat tissues
Resource: https://motrpac-data.org/

Up-regulated or higher (361):
Slc1a5, Coq8a, Hoxa3, AY172581.9, Mtch2, Pfkfb1, G0s2, Ebf2, Slc2a4, Itga7, mt-Nd4l, Sgca, Sparcl1, mt-Nd3, Ybx2, Tgm2, Lmod1, Cdh5, Aldh6a1, Acot11, Mreg, Art3, Mtarc1, Ccdc181, Sult1a1,
Atp5mf, Prickle4, mt-Co2, mt-Nd1, Csad, Ivns1abp, Akt2, Pex11a, C1qtnf9, Sh2b2, Xpnpep2, Mknk2, Acads, Ppp1r3c, Slc26a10, Nr1h3, Bche, Hadh, Acsl1, Uqcrb, Ndufs3, Ca4, Myorg, Ebf1, Slc43a1,
Idh3a, Ces1c, Trhde, Pnpla3, Mpc1, Lgals12, Nos3, Rasd1, Tlcd3b, Plin4, Acadl, Etfb, Plin5, Sorbs1, Fndc5, Ca5b, Trpc1, mt-Atp6, Ndufv2, Prex2, Gpihbp1, Plin1, Abhd1, Me1, Trim16,
Slc7a6, Rxrg, Wnt11, Ndufb2, Arxes1, Dynlt3, mt-Co1, Slc25a35, Itpr2, Uqcrh, Gpd2, Akr1c8, S100a11, Fam177a1, Etfbkmt, Fasn, Tsku, Alb, Mecr, Adhfe1, Cebpa, Ldha, Bckdhb, Adipoq, Mpc2,
Impa2, Acot9, Aco2, Ablim3, Ppargc1b, Piezo1, Gsn, Nampt, Pnpla2, Prxl2b, Phgdh, Lpin1, Acaca, Pxmp2, AABR07015078.2, Pdgfb, Eif4e3, Aspa, Uqcrc2, Letmd1, Nat8l, Cgref1, Cidec, Inka2, Agmo,
Mdh1, Pla2g15, Ptp4a1, S100b, Hapln4, Aco1, Phospho1, Dmp1, Plekhf1, AY172581.24, Aoc3, Acacb, Hsdl2, Grifin, Irs3, Fabp4, Cox7b, Suclg1, Rbp7, Mpo, Arhgap29, Tkt, Aig1, L2hgdh, Ube2a,
Tdrd9, Gys1, Ehhadh, Hadhb, Cox7a2-ps2, Chpt1, Tp53i13, Idh2, Fabp5, Fzd4, Lyrm7, Cd36l1, Fitm2, AABR07026654.1, Acvr1c, Cav1, Nabp1, Cd93, Pdk2, Chchd3, Aqp1, Mmd, Adamts4, Etfa, Fam241a,
Thrsp, Cidea, Akr1e2, Echdc1, Cs, Pkhd1l1, Lpl, Pex6, Cdkn2c, AABR07062512.1, Ucp1, Ces1d, Ptprm, Esrra, Pdha1, Phlda3, C4b, AC134224.3, Il17re, Oscar, Gpld1, Ebf3, Tshr, C1h19orf12, Slc25a19,
Isoc2a, Enpp2, Cox4i1, Apoo, Dbt, Akr1c13, Ndufs1, Cdo1, Plaat3, Tbx18, Klhl24, Itih5, Prkar2b, Prr32, Ldhal1, Dlat, Bicd2, Apmap, Dhrs11, Slc1a3, Esrrg, Olfml1, Ptger3, Prag1, mt-Nd2,
Slc22a3, Eno1, Cat, Pck1, Uqcrfs1, Pdk1, Gbe1, Calhm5, Pde4d, mt-Nd5, Prrg4, Cavin2, Pfkfb3, Enpp1, Tspan12, Cd300lg, F3, Slc25a20, Klhdc7a, Ppara, Slc16a7, Ephx2, Acox1, Slc2a13, Emc4,
Dagla, Cox6b1, Acss2, Abcd2, AC134224.2, Clybl, Arhgef37, Hmgcl, Slc7a15, Arxes2, Atp5mg, Pde3b, Nupr1, Agt, Cd300e, AC134224.1, Ndufv1, Acadvl, Cfd, Atp1a2, Acss3, Lgals1, Eci1, Sucla2, Sgcg,
Retsat, Rnf125, Vtn, Acadm, Psat1, Ndufc2, Coxfa4, Clic5, Bnip3, Glul, Cav2, Eci2, Cox5a, Cyp2e1, mt-Nd4, Tmem79, Pygl, Adamts12, Abhd15, Garem2, Slc25a42, Acad11, Abcd4, Gk, Akr1c14,
Sik2, Fxyd1, mt-Nd6, AABR07044442.1, Nudt8, Adrb3, Xrcc6, Fam13a, Rgs2, Ankef1, Slc36a2, Trarg1, Tm6sf2, Bkgd, Ppp2r5a, Ca3, Retn, Gpd1, Ehd2, Acat1, Pdhb, Coq10a, Popdc2, Gpam, Chp2,
mt-Atp8, Marchf5, Mecom, Ugp2, Meox2, Acad10, Ndufb3, Oas1i, Clcn4, Calr3, Arl5b, Fam151a, Ndufab1, Gpt, Uqcrc1, Tiparp, Col5a3, Pmepa1, Acsf2, Fry, Abhd5, Ldhb, Fah, Vim, Rbp4,
Rnf144a, Ffar4, Crlf1, Itprid2, Cavin1, Rarres2, Dgat2, Hoxa5, Six1, Lama4, Rb1

Down-regulated or lower (12):
Ndnf, Znfx1, Stoml1, Cdhr5, Maob, Me3, F11r, P4hb, Usp22, Sharpin, Atxn7l2, AABR07006310.1

Set: T60-Adrenal Male 1W
